Organism: Homo sapiens
Source: DIANA-TarBase v9

Targets supported by HITS-CLIP (113):
AFDN, AFG2B, ANLN, APPBP2, AQR, ARFGEF2, ARHGAP12, ARMC9, ATP11B, AXL, AZI2, BLTP2, CEP78, CLASP2, CLSTN1, COL3A1, COPA, COQ5, CREBRF, CSNK1A1, CSTF2, DCAF4, DCDC2, DCP2, DERL1,
DIAPH3, DLG2, EFEMP1, EGR1, EIF4A1, ELP3, ENSG00000260914, ENSG00000268083, ERGIC2, EXO1, FBN1, FHIP2A, GBF1, GCHFR, GFPT1, GOLT1B, HIVEP2, HNRNPL, HP1BP3, IDE, INO80, KDR, KIF5C, MAP1S, MAPT,
MARCHF6, MARK1, MKLN1, MMS19, MSI2, MYC, NCOR1, NECAP1, NEK9, NTRK2, NUAK1, NUP133, NUP153, NUP85, NUP88, OTUB1, PDXDC1, PFKM, PHF14, PIP5K1A, PJA2, PMEPA1, PODXL2, PORCN, PPARG,
PPP4R2, PRPSAP2, PSAP, PSMF1, RAF1, RASAL2, RBMS1, RFT1, RLIM, RNF44, RPL23, SAAL1, SDC3, SEC24C, SENP3-EIF4A1, SENP8, SEPSECS, SF3B4, SLC35A2, SLC38A2, SLC44A1, SMAP1, SPRY4, SRPK1, SV2C,
TMEM183A, TMX2-CTNND1, TNPO1, TRIO, USP34, VPS4A, WDR47, XPR1, ZBTB37, ZBTB4, ZDBF2, ZFYVE28, ZNF280C

Targets supported by HITS-CLIP, PAR-CLIP (21):
BCL2L1, CLTC, CNOT1, CTNND1, DDB1, DYNC1H1, EIF4G2, HERC2, HNRNPA0, IGF2BP2, KIAA0232, MACF1, PCNX1, POLR2B, PRPF8, PRRC2C, QKI, SEC16A, SPRYD3, TANC2, TENM3

Targets supported by PAR-CLIP (770):
PANK3, PTPN14, EZR, RHBDF2, THUMPD1, HIPK1, EPHA2, SMARCA5, CASP3, SCARB2, PIGK, SMG8, PIK3C2B, ZDHHC5, NTHL1, ETNPPL, PRRC2A, KLF6, PCGF1, GPX8, GTF3C2, KIF21A, FOXRED2, EIF5A, KHSRP,
DHCR24, GIGYF2, DUSP6, CREBBP, SLC39A7, TRAP1, PKM, SNX15, NOL9, GSK3B, GNB1L, SOCS3, DNTTIP1, CHPF, ERCC6L, SNCA, HSPH1, HSP90AA1, TM7SF3, SEPTIN9, PRMT1, NR6A1, MSX2, MDH1, HDHD5,
DUSP16, EMC4, HUWE1, SMC3, AKIRIN1, TRIM36, EIF3B, USP22, EEF1A1, AKAP8L, ONECUT2, FOXJ3, POU2F1, PPP1R15A, NCOR2, KIF20A, CALR, PLEC, ESRP2, RCL1, PATL1, EIF4A2, BUD13, SPATA13, ATP5F1A,
NHSL1, FBXL15, CWC22, H2AC6, ANP32A, MYO1C, MOV10, HM13, ATP1A1, SORD, FSTL3, DCAF1, CHERP, FBXO28, MYCL, CTSZ, IRF2BPL, HINT2, MSRB1, XPO1, DVL1, CLIP2, TMEM81, ADSS2, RUVBL1,
LRP10, KAT6A, TRIM27, SOCS6, PCID2, PISD, FOXRED1, PPP1CA, SRSF2, SERTAD2, YWHAG, CCNDBP1, SUPT6H, CLPTM1, FLNA, VARS1, MSH6, TXNL1, ADI1, DSP, TOR4A, CLUH, MT-ND5, ATP11A, SSRP1,
JMJD1C, NOTCH1, PHF3, TBCB, HSP90B1, PRR12, SETD1B, PLEKHH3, IGBP1, ZC3HAV1, ZNF503, SNX14, RABL6, CSNK1E, METAP2, MDFI, GTF2H1, RPL18, ABR, SMYD5, HCFC1, RBBP7, ACTN4, SOCS4, PPP2R2D,
MVD, ADRM1, NUCKS1, DNMT1, KBTBD6, SRI, QSOX2, KIAA0930, EIF3I, STAT2, BNIP2, TMEM201, AHNAK, GTF3C5, PARP6, LYPLA2, HDLBP, HAPSTR1, UBR4, ZCCHC3, AKT1, MNT, PARN, INSIG1, TP53I11,
ABCF1, RAC2, SCD, RBM22, PPP1R12C, EIF3G, IMP4, CHD7, SLC16A13, SH2B2, DISP3, TYMS, NR1D2, GATAD2A, YTHDF1, RIC8A, PUM2, SUPT5H, ITPR3, SETD5, PITPNM1, CAVIN1, MTSS2, TPX2, MTM1,
SFMBT1, SLK, ONECUT3, RBM47, VWA5B2, VAPA, WDR82, GSPT1, PHRF1, KRABD2, PCBP2, TXNDC12, HELLS, RNF141, ANKRD11, KAT6B, DDX23, GBP5, TCF20, MRFAP1, UBE2O, ZNF516, HSPA5, GNB2, DNAJC6,
PALM2AKAP2, LOC128125822, NOP2, SLC5A3, TMEM39B, ANKLE1, MKNK2, GSK3A, IFRD1, CALU, TNIK, KIRREL1, RNF7, REXO1, ZZEF1, NUDCD1, CSRP1, MACC1, DMAC2, ERG28, ATXN2L, STK36, GPATCH3, TRMT2A, ECSIT,
PNPLA6, TMED10, BAMBI, ALKBH5, CACUL1, BDP1, SAT1, PLCXD2, PCSK5, NELFA, LTBP3, POLR1G, ARHGAP27, RPF2, RANBP2, SLC16A3, RCE1, POMK, KMT2A, PTPRJ, DUSP4, DGUOK, GRIN2D, CASZ1, IKBKB,
MAZ, RNF19B, BTNL9, LENG8, RNF20, SIRT1, ADIPOR1, EHMT1, BCL3, ERBB2, NXF1, OXA1L, RPL31, BCL11A, FGFR1, TAF4, TPR, JUP, JAG2, IRF2, GAS2L1, LUC7L2, CRAMP1, ZCCHC14, IL1RAPL1,
ANXA1, ADH5, AREG, SNU13, ODF2, GFUS, UBE3C, KMT2D, CCAR2, MPLKIP, HEATR6, IER5, RNF24, SHC1, FTO, NUP35, WDR26, ILF3, DPP9, TRAM2, GOLGA3, PTPRF, GID8, DCAF11, SOCS7,
KANSL1L, TAB1, RHOG, KIF1C, SERPINB5, SPEG, ACTB, ARPP19, ORC2, NKD1, LRRC8B, MAP3K14, KPNA1, LDLR, HK1, SLC9A1, DFFA, WNK1, PIAS4, PIP5K1C, TUBB6, ENSG00000254692, NCKIPSD, TMEM106C, DCHS1,
PHB1, TCF3, ADNP2, PRKCA, AKAP13, RTN4, NECTIN1, SLC35E2B, SIN3A, ALDH9A1, ARMC5, AGO1, STRN4, CDC42EP1, NFE2L2, SREBF1, PCNX2, GORAB, ELFN2, ID2, MED25, TYW1, DNAJC13, ZNF746, DAXX,
CEP170, APH1A, KDM5C, LZTS2, ADAT3, SACK1D, LRRC59, MTCL1, LAPTM4B, HSP90AB1, BCL9L, CANT1, INTS2, UTP4, MT-CYB, ST7, VPS28, SHPRH, DNAJA1, PUM1, FOXC1, YME1L1, TSC22D1, STAT3, NUP188,
SLC39A1, ETNK1, LMNB2, STIL, TLCD3A, IL13RA1, MAFG, ACTN1, WDR12, XRCC5, SNPH, COX20, MCL1, UBE2R2, RGMA, GRSF1, VAT1, MT-CO1, DMWD, GRB2, SLC7A5, UQCRC1, DCBLD2, POLRMT, DCAF7,
ZNF33A, DCUN1D4, ADAM10, ATP11C, DNAAF9, BAHD1, MICU1, ATP13A2, STAU1, MTHFD1L, RNF217, DMTF1, LBR, PSMD8, ARHGEF18, MTHFD2, PAQR4, BHLHE40, MAPKAPK2, MYPOP, NFATC3, BPNT2, AJUBA, CAPZA2, NAB2,
RNF139, IER3, RFWD3, IGF2R, USP46, RBM4, POLDIP2, AGAP1, FNBP1, PTK2B, KANSL2, TRAPPC10, AHDC1, NDFIP1, ABCA2, FLAD1, H2BC5, ILF2, ALDH1A3, TAB2, PENK, ZNF768, LMNA, BSDC1, PPARA,
SMIM10L1, ELAVL1, ERF, E2F5, CPSF1, CIZ1, MCOLN2, NAV1, DNAJC14, MCM3, SACK1H, DDX3X, ARL4C, REST, MTRNR2L1, TUBB, AACS, ZNF711, UNC13B, ZFP36, ACSF2, CAMSAP3, RAVER1, CDK10, ZNF623,
ARPC2, STARD13, PKP3, ZC3H4, SRSF8, RCN2, SRCAP, ULK1, DAG1, LRPPRC, ANAPC13, EFNA2, PCNP, GPN1, MEX3B, ABCA3, BAZ1B, MSMO1, SIX4, HSPA4, YARS1, GPT2, ARID1A, USP36, IRS1,
C1orf52, MTFR2, BAG1, HR, NF1, NFAT5, KMT2C, LVRN, CDH24, F11R, LMBR1, RBM10, RPP30, CRK, PHF12, NDFIP2, TRIB1, UBN1, PHLPP2, PPP1R15B, AP3D1, ABHD14B, WDR6, LARGE2, BRF1,
AHRR, FBXL19, ZBED4, PPIF, SNRPB2, RAPGEF2, RPL27A, FASN, FAT1, NOP53, RTF2, APRT, DST, TRMT1, EHBP1, RPRD1A, SCRIB, SFPQ, EXTL3, BLTP1, MYOF, SMC2, RPL8, CIBAR1, KRT8,
RNF169, PRDM4, ERP29, TFG, SET, NEU3, PLXNB2, FBXO38, OASL, RNF40, ANO1, PMP22, ENSG00000258311, TIAM2, IRF2BP2, SSH2, SKI, DDX5, ATXN2, PSMD14, PDLIM5, PRSS8, SEL1L, LHX2, NUP58,
SCAMP1, BTBD2, MPRIP, DDX6, NUP160, SNRNP200, BMP4, RBBP4, MAFF, RAP1GDS1, ATPAF2, SUMF2, NOPCHAP1, CELF1, GRK2, PTPA, PLCE1, PHF19, KLF2, AEN, EIF3A, AUTS2, ITGA3, DHCR7, GLI4,
SNTB2, JMY, SON, AGAP3, CTSD, KHDRBS1, PTK7, SLC6A17, HOXB7, TMEM192, PYGL, NELFCD, PPP2R2A, FOXO3, CHCHD10, UBE4A, RPL19, EIF3E, ARC, FSCN1, PTMS, JAK1, SIPA1, DNAJC15, INTS1,
NR2F2, GATAD2B, TNFAIP8, TNRC6A, XRCC6, RNASEH1, AGO2, BPGM, RPS4X, DOCK5, TRIM11, KCTD20, PPM1G, ERVK3-1, IQSEC1, FOXK1, PCNA, NPC1L1, PMPCB, JUN, ZXDC, ZNF462, CTNNA1, TOM1L2, ASB6,
WDR81, ABCF2, GORASP1, KRAS, CDCP1, ZNF175, SRRT, UBL4A, PSMB4, DNASE1, CHD3, KRT18, FN3KRP, PACSIN2, ARCN1, HIPK2, SCARB1, NPEPPS, PHF8, CABIN1, SPEN, ATP2A2, ARHGEF2, SRRM2, NR2C2,
SERTAD3, NPLOC4, ATL3, SAP30BP, DIS3, CIC, TAF3, ITGA5, PPFIA3, ERCC3, UNG, NONO, E2F7, SEZ6L2, WDR1, MRPS21, TALDO1, TMTC3, BCCIP, SLC5A6, SH3RF1, DENND2D, VGF, SEC23IP, EVI5L,
TSR1, DHX8, PRRC2B, NUP210, CHD8, RPTOR, KLHDC10, NUP43, PHLDA1, ZBTB20, TMEM250, ZNF316, COL7A1, ZBTB7B, FEM1C, PELP1, RETSAT, MATR3, RREB1, POP7, HNRNPK, PHLDB2, NIPSNAP1, PSMB5, SYMPK,
SIN3B, BSPRY, U2AF2, ETV6, PPP1R9B, TFAP2A, ASXL1, TOX4, GGH, PPAT, SLC25A3, MIER3, GDI1, SMC1A, ATN1, SF3A1, TBC1D14, SEC22C, C1QTNF12, PTOV1

microRNA: hsa-miR-4454
